Gene list: Tumor Necrosis
Species: Homo sapiens
Database: Harmonizome dataset DisGeNET Gene-Phenotype Associations
Link: https://www.disgenet.org/browser/0/1/0/C0333516
Set type: phenotype
Association: gene-phenotype associations curated from genetic association studies
Measurement: genetic association by data aggregation from genome-wide association and other genetic association studies

Genes (320):
ABCB1, ABCC2, ABCC8, ACE, ACKR1, ADAM17, AIF1, AIMP1, ANGPT1, ANTXR1, ANXA5, APOE, AR, ARL6, ARR3, ATG5, ATIC, AZIN2, BACE1, BAP1, BAX, BBC3, BCL2, BCL2L11, BECN1,
BIRC3, BRAF, BSG, BTC, BTG1, BTK, CA9, CALU, CAMP, CASP3, CASP6, CASP8, CASR, CBLIF, CCL17, CCL21, CCL5, CCL7, CCND1, CCR7, CD14, CD274, CD34, CD40LG, CD44,
CD46, CD86, CDK9, CDKN1A, CDKN1B, CDKN2A, CEACAM5, CENPW, CETN1, CHEK1, CHGA, CHPT1, CHRM3, CHST15, CIB1, CISH, COL18A1, COPS3, CRP, CSF2, CTCF, CTSB, CTSK, CXADR, CXCL10,
CXCL11, CXCL14, CXCL8, CXCL9, CXCR2, CXCR3, CXCR4, CXCR5, CYP2B6, DECR1, DHDDS, DKK3, DSC3, EBI3, EGF, EGFR, ENO2, EPHA2, EPX, ERBB2, ESR1, EZR, F2, F5, FAP,
FAS, FCGR3A, FCGR3B, FGF21, FGFR1, FLT3LG, FOS, FOSL1, FOXP3, GABPA, GADL1, GATA3, GFAP, GLB1, GORASP1, GSTA2, GZMB, H2AX, HIF1A, HLA-E, HMGB1, HSD11B1, HSPB8, ICAM1, IFI16,
IFNA1, IFNA13, IFNA2, IFNAR1, IFNB1, IFNG, IGF1, IGF2, IGFBP2, IKBKB, IKBKG, IL10, IL11, IL13, IL15, IL17A, IL18, IL18R1, IL1A, IL1B, IL2, IL22, IL23A, IL23R, IL33,
IL6, IL7, INSM1, INSR, IVNS1ABP, JAK1, KDR, KIF22, KIT, KL, KLF2, KRAS, KRT20, LAMC2, LTB, MAP2K7, MAP3K7, MAPK8, MDM2, MEFV, MGMT, MIB1, MKI67, MMP2, MMP9,
MPO, MRC1, MS4A1, MT-CO2, MTHFR, MTTP, MUC1, MUC16, MYCN, MYD88, NCAM1, NECTIN1, NECTIN4, NFATC2, NFE2L2, NFKB1, NFKBIA, NGF, NGFR, NLRP3, NME1, NOS2, NOX1, NOX4, NPC1,
NR1I3, NR4A1, OBP2A, OSM, PAEP, PAK4, PARP1, PDE4A, PDK1, PEBP1, PECAM1, PIK3CA, PIK3CB, PIK3CD, PIK3CG, PLA2G7, PLG, PLK1, PNP, PPARG, PPP1R15A, PPP1R1A, PRKAA1, PRKAA2, PRKAB1,
PRKAR1A, PRKCZ, PSEN1, PTEN, PTGS2, PTHLH, PTK2, PTK2B, PTPN11, PTPRC, PVR, RAB8A, RAF1, RALBP1, RBCK1, RELA, REN, RIPK1, RIPK3, RNASE3, RNF31, RUNX2, S100A4, SCD, SDC1,
SDF4, SEA, SELP, SEMA6A, SERPINE1, SETD2, SFRP2, SIRT1, SLC12A2, SLC27A4, SLC2A4, SLC5A5, SMAD1, SMARCB1, SMOC1, SMUG1, SOAT1, SOX9, SPARC, SPG7, STAT1, STAT3, STAT4, STK11, STX1A,
SYK, SYP, SYT1, TEK, TERT, TFE3, TG, TGFA, TGFB2, TGFBI, THBS1, THY1, TIMP2, TLR4, TLR5, TNF, TNFAIP6, TNFAIP8, TNFRSF10A, TNFRSF11A, TNFRSF11B, TNFRSF12A, TNFRSF17, TNFRSF1A, TNFRSF1B,
TNFSF10, TNFSF11, TNFSF13, TNFSF13B, TNFSF15, TP53, TRAF1, TRAF3, TRAF6, TRIM13, TRPM4, TSPO, TYMS, TYR, UQCRFS1, VEGFA, VEGFC, VIM, WNK1, XBP1
